GO term: heterotetrameric polyprenyl diphosphate synthase complex
Species: Schizosaccharomyces pombe
Database: Gene Ontology annotations
Description: A heterotetrameric complex located in the mitochondrial inner membrane that possesses polyprenyl diphosphate synthase activity involved in the synthesis of the isoprenoid chain of ubiquinone whose length varies between organisms. In S. pombe it is a heterotetramer of Dlp1 and Dps1.
Identifier: GO:0032478
Parent terms: is a polyprenyl diphosphate synthase complex; is a inner mitochondrial membrane protein complex
Aspect: cellular component
Evidence codes: IPI physical interaction

Genes annotated directly (2):
- dps1 (decaprenyl diphosphate synthase subunit Dps1): part of, IPI PMID:14519123; IPI with dlp1 PMID:14519123
- dlp1 (decaprenyl diphosphate synthase subunit 2 Dlp1): part of, IPI PMID:14519123; IPI with dps1 PMID:14519123
